GO term: protein-arginine omega-N monomethyltransferase activity
Species: Canis lupus familiaris
Database: Gene Ontology annotations
Description: Catalysis of the addition of a methyl group to either of the unmethylated terminal nitrogen atoms (also called omega nitrogen) in peptidyl-arginine to form an omega-N-G-monomethylated arginine residue. The reaction is S-adenosyl-L-methionine + [protein]-L-arginine = S-adenosyl-L-homocysteine + [protein]-Nomega-methyl-L-arginine.
Identifier: GO:0035241
Synonyms: protein arginine omega-N monomethylase activity
Parent terms: is a protein-arginine N-methyltransferase activity
Aspect: molecular function
Evidence codes: IBA biological aspect of ancestor; IEA electronic annotation

Genes annotated directly (5):
- PRMT6 (protein arginine methyltransferase 6): enables, IEA
- PRMT8 (protein arginine methyltransferase 8): enables, IBA; IEA
- PRMT1 (protein arginine methyltransferase 1): enables, IBA; IEA
- PRMT7 (protein arginine methyltransferase 7): enables, IEA
- A0A8I3P325: enables, IEA
